# Dermatopathia pigmentosa reticularis

Organism: Homo sapiens
Source: Orphanet rare diseases and associated genes

A rare, genetic, ectodermal dysplasia characterized by a widespread, early-onset, reticulate hyperpigmentation that persists throughout life, mild, diffuse non-cicatricial alopecia, and onychodystrophy. There are no dental anomalies. Patients may also present with adermatoglyphia, palmoplantar hyperkeratosis, acral dorsal blistering, and hypohidrosis or hyperhidrosis.

Associated genes (1):
- KRT14 (keratin 14): disease-causing germline mutation(s), PMID:16960809

Identifier: ORPHA:86920
Parent terms: is a Ectodermal dysplasia syndrome; is a Autosomal dominant disease with diffuse palmoplantar keratoderma as a major feature; is a Genetic hyperpigmentation of the skin; is a Hyperpigmentation of the skin
